Organism: Homo sapiens
Source: ChEA3, GTEx co-expression library
Content: the 300 genes whose expression follows the factor's most closely across GTEx samples

Co-expressed genes (300):
MFSD8, MED23, RAD51-AS1, ZNF33B, UBR2, AKAP9, KMT5B, ZNF182, ZNF655, ANKRD49, USP3, PRPF38B, MARCHF6, LCOR, ABHD18, ZNF776, ANKZF1, ANKHD1, PEX1, ZNF7, ZNF3, BCLAF3, PSMA3-AS1, KIN, ING3,
PAXIP1-DT, ZNF740, COG3, ZNF587, TIA1, EPC1, YIPF4, SCYL3, VPS54, CCNT2, CNNM3, TMEM62, NUTF2, PAN3, DCAF8, DRAP1, ZNF75D, CREBZF, FAM13A-AS1, ANKRA2, VMAC, KHNYN, ZNF37A, PWWP2A, HEATR5B,
CCDC186, SLC67A2, ZNF417, PRP4K, C2orf68, RPL32P3, TYW5, KDM4C, ACBD6, MYSM1, SPSB3, ABCA5, ITFG2, SF3B1, ARMCX5, TRIM52, SMAD4, ARL2, SETD6, ZSCAN16, PRPF39, GOLGB1, CIRBP, PLPP6, GALNT7,
ZNF700, ZNF763, GTF2IRD2B, ZMYM6, RBM25, RNPC3, ZNF862, RSBN1, KHDC4, ZNF780A, SYNE4, NAA16, ZNF12, GGA2, TUBGCP6, ZNF606, ELOB, OGT, CTPS2, FBXW2, ZNF37BP, LHX4, TTC17, ZNF782, BICRAL,
MYO5C, PHIP, MCM3AP-AS1, NUDT16L2P, ZBED5, CCNL2, P2RX4, HID1, FCSK, ZNF224, PPIL2, UBE4A, MAML1, ZNF600, MON2, NEIL1, UNKL, ASB16-AS1, ZNF816, GTF2IRD2, RC3H1, FBXL8, CTC1, RXRB, RBM33,
XRN1, VPS52, ZXDC, DHRS12, RSBN1L, SH3BP5-AS1, PCMTD1, INO80D, PATJ, TMEM51-AS1, DYNLL1, NSMCE4A, OSGEP, ZNF140, ZFYVE26, RBAK, DDX46, RBM39, RCAN3, CLUHP3, FBXO38, KLHDC2, N4BP2L2, ZNF789, PHF12,
ATP6V1F, RBL2, ATG2B, NRG4, LINC01089, NFE2L3, SRSF11, ZNF253, C2orf15, DFFB, ARL2BP, HARS2, EPB41, ARSD, ERCC5, ZNF75A, NSUN5P1, DDX39B, MAU2, LDLRAP1, CLK2, PLPP5, ZNF493, CHCHD6, ZNF662,
NUP43, ZNF439, AGO4, PTPN18, METTL17, CHTOP, NKTR, KMT2D, COX19, ZNF491, FLT3, DMAP1, MDM4, MRNIP, MKNK1, SENP7, ZNF687, AP1G2, ZNF282, SEPSECS, YTHDC2, GIGYF1, NMRK1, KDM3B, ZNF335,
IRAK4, ZNF552, ANAPC5, ELAPOR1, RBM26, HOMER2, MGAT4A, GIT1, TMED4, SLC35E2A, ZNF587B, ZNF384, REV1, WDR33, ANAPC4, EIF2B5, DENND1B, ZNF429, FNBP4, SKIC3, ZNF180, TIRAP, TTC31, PPWD1, CYB561D1,
CCDC125, ARID4A, HEXD, SEL1L3, ZNF445, TPGS2, TRMT10B, LINC00667, ZKSCAN8, ZNF564, TIMCC, ARHGEF38, BCLAF1, PNN, KIAA0319L, RNF31, USP48, C2CD5, PNISR, ABCC10, DDX17, WIZ, NHLRC3, ZFAND1, CRACR2B,
PPIP5K2, PTPRG-AS1, TMC4, CLK4, CCDC85B, SMPDL3B, C11orf52, GOSR1, KRTCAP3, MFN1, MBD4, TRIM27, IDUA, SRPRA, ZNF350, UBXN4, POLR2E, GIT2, IFNLR1, SREK1, MIR200CHG, ZNF397, ERI3, MOGS, VPS39,
LUC7L3, PPP6R3, MICOS13, MAP3K2, LZTS1, CDK5RAP3, TRPC4AP, C8orf48, RPAIN, OGFOD2, ZC3H11A, PATZ1, TNRC6A, PSMD6-AS2, DIDO1, SPIN3, AFG3L1P, CXXC1, TYK2, ZRANB2, ZNF133, DOP1A, RASEF, ELMOD2, UBE2S

Transcription factor: ZNF33A (zinc finger protein 33A)
